floor
Homo sapiens, Harmonizome dataset GeneRIF Biological Term Annotations

Set type: biological term
Association: gene-biological term associations from literature-supported statements describing functions of genes
Measurement: association by literature curation

Genes (21):
- CCL2 (C-C motif chemokine ligand 2)
- COL1A1 (collagen type I alpha 1 chain)
- CTNNA1 (catenin alpha 1)
- CTNNB1 (catenin beta 1)
- CXCL8 (C-X-C motif chemokine ligand 8)
- DDC (dopa decarboxylase)
- DSCAM (DS cell adhesion molecule)
- ESR1 (estrogen receptor 1)
- ESR2 (estrogen receptor 2)
- FBLN5 (fibulin 5)
- FN1 (fibronectin 1)
- GLI1 (GLI family zinc finger 1)
- HADHA (hydroxyacyl-CoA dehydrogenase trifunctional multienzyme complex subunit alpha)
- HIF1A (hypoxia inducible factor 1 subunit alpha)
- IL6 (interleukin 6)
- ITGA4 (integrin subunit alpha 4)
- JUP (junction plakoglobin)
- LAMC1 (laminin subunit gamma 1)
- LHCGR (luteinizing hormone/choriogonadotropin receptor)
- MKI67 (marker of proliferation Ki-67)
- TNF (tumor necrosis factor)
